# Leukocyte immunoglobulin like receptors (LILR)

Organism: Homo sapiens
Source: HGNC gene groups

The leukocyte immunoglobulin-like receptors (LILR) are a family of receptors possessing extracellular immunoglobulin domains. They are also known as CD85, ILTs and LIR, and can exert immunomodulatory effects on a wide range of immune cells. The human genes encoding these receptors are found in a gene cluster at chromosomal region 19q13.4.

Activating leukocyte immunoglobulin like receptors (LILRA) (6):
LILRA1, LILRA4, LILRA3, LILRA2, LILRA5, LILRA6

Inhibitory leukocyte immunoglobulin like receptors (LILRB) (5):
- LILRB1 (leukocyte immunoglobulin like receptor B1)
- LILRB2 (leukocyte immunoglobulin like receptor B2)
- LILRB3 (leukocyte immunoglobulin like receptor B3)
- LILRB4 (leukocyte immunoglobulin like receptor B4)
- LILRB5 (leukocyte immunoglobulin like receptor B5)

Identifier: HGNC group 630
Parent terms: subgroup of Immunoglobulin like domain containing
Child terms with annotated genes: Activating leukocyte immunoglobulin like receptors (LILRA) (6); Inhibitory leukocyte immunoglobulin like receptors (LILRB) (5)
